Life stage: 92 min post first-cleavage Ce
Species: Caenorhabditis elegans
Database: WormBase development annotations
Description: The time period encompassing the 92nd minute post first cleavage at 20 Centigrade with respect to Sulston's lineage tree.
Identifier: WBls:0000203
Parent terms: is a occurrent; is a C. elegans life stage occurring during blastula embryo; part of blastula embryo Ce

Genes expressed at this stage (2):
- egl-27 (Egg-laying defective protein 27;GATA-type domain-containing protein): WBPaper00040986
- ref-1 (Regulator of fusion ref-1): WBPaper00040986
